Organism: Homo sapiens
Source: Enrichr library DepMap WG CRISPR Screens Broad CellLines 2019
Set type: genes whose CRISPR knockout reduces the fitness of a cancer cell line
Resource: https://depmap.org/

Genes (462):
ABCG1, ACD, ACLY, ACOT12, ACTR3, ACTR5, ADAT3, ADPRS, ADSS2, AGPAT5, AGRN, AHCYL1, ALAD, ALDH18A1, ALX3, AMBRA1, AMD1, ANKRD11, ANKS6, AP1G2, ARF1, ARHGEF7, ARID3A, ARL4C, ARMC6,
ARPC5, ASB6, ASH2L, ATIC, ATP5F1A, ATP6V0D1, ATXN7L3, BAMBI, BAZ1B, BBLN, BCAN, BICDL2, BIRC6, BOLA2, BORCS5, BRAT1, BRD2, BRD8, BTAF1, BTF3, C19orf25, C1orf74, C1QTNF9B, C2orf68, C2orf69,
C8orf33, CAMSAP2, CAND1, CARD10, CARM1, CCDC28B, CCDC74B, CCNL2, CEP55, CEP68, CFAP119, CFAP126, CHAMP1, CHLSN, CHRNG, CHUK, CIAO2A, CIMIP2A, CKAP2, CLK2, COG6, COG7, COP1, COPS9, COX18,
CR1L, CRAMP1, CRB3, CREBBP, CRYGB, CTBP2, CTDSPL2, CYFIP1, DAXX, DAZAP1, DCAF4, DCAF6, DCDC2B, DDX28, DDX39B, DERL2, DHFR2, DIDO1, DLGAP5, DLST, DNAJA1, DNAJC7, DNM1, DNMT1, DOCK6,
DPF2, DPH1, DPH2, DPP7, DPY30, DROSHA, DUSP1, DYRK1A, EAPP, EED, EFNA5, EGLN2, EHBP1L1, ELMO2, EMC2, ESPN, EXOC2, F3, FAAP100, FABP5, FADD, FAM120A2P, FAM193B, FAM219A, FANCA,
FANCD2, FBXW11, FDX1, FDX2, FECH, FOXM1, FSAF1, GART, GCSH, GET4, GFPT1, GJD4, GLIS3, GLRX3, GLS, GNA13, GNB2, GNG10, GNPNAT1, GOLGA2, GOLGA6L10, GOLGA6L6, GOLGA8N, GPAT2, GPI,
GPR61, GSTM4, GTF2I, GUCA2A, H1-4, H2BC18, HAPLN2, HAX1, HCFC1R1, HERC2, HIF1AN, HIPK1, HK2, HM13, HMBS, HNF1B, HNRNPA0, HNRNPA2B1, HNRNPUL2, HOXD11, HPCA, HSD11B1L, HSPA8, IGF1R, ILK,
INTS12, IQCC, IRS2, ISYNA1, ITGAV, KCNJ4, KCTD10, KDSR, KHDRBS1, KLF6, KLHDC8A, KMT2D, KPNA6, KRTAP15-1, KRTAP4-7, KRTCAP2, KXD1, LARP1, LCMT1, LCN10, LEMD2, LIAS, LIMS1, LIN52, LIN54,
LRRC73, LTBP3, MAFG, MAPK14, MAPK15, MARK2, MAST2, MATR3, MBD3L2, MBTD1, MCM10, MDM2, ME2, MED31, MEN1, MEX3A, MGAT1, MIB1, MICOS13, MIMS1, MMP25, MNT, MOCS2, MOGS, MPZL1,
MRM3, MRPL1, MRPL23, MRPL24, MRPS18C, MSRB1, MTHFD1, MYCBP, MYT1L, MZF1, NAGLU, NAV1, NBPF6, NCOA4, NCOA6, NDUFA5, NDUFB2, NDUFB7, NDUFS3, NEMF, NFATC2IP, NFIC, NGDN, NKX2-5, NPIPB5,
NPIPB6, NUDT16L1, NUFIP1, NXT1, OGFOD1, OPA1, OR2A1, OR2T27, OR4N2, OR8A1, OST4, OVGP1, PA2G4, PACSIN3, PAICS, PALM, PARD3, PARD6B, PAX8, PCDHA4, PCNX3, PCSK9, PDCD6IP, PDCL, PDZK1IP1,
PEF1, PEX1, PEX14, PEX26, PEX6, PFAS, PGM3, PGP, PGPEP1, PIGM, PLEC, PLEKHN1, PNISR, POC1A, POLE3, POLR1G, POMT1, POTEH, POTEI, POU3F3, PPIP5K2, PPP1R15A, PRAMEF5, PSAT1, PSME3,
PTAR1, PTMA, PUM1, PXN, RAB10, RAB18, RAB7A, RAD1, RAPH1, RB1CC1, RBM4, RBM4B, RBX1, REEP1, RELA, REXO2, RHOA, RHPN1, RMND5A, RNASEH2A, RNF181, RPIA, RPL22L1, RPL35A, RPP25L,
RPS10, RPUSD3, RPUSD4, RRAGA, RSAD1, RXRA, SACK1H, SAMD4A, SAP130, SCYL1, SEC23IP, SEC31A, SEPHS1, SERF2, SET, SETD5, SETX, SGCE, SIMC1, SLBP, SLC16A3, SLC1A5, SLC20A1, SLC22A5, SLC25A22,
SLC25A28, SLC2A1, SLC30A9, SLC31A1, SLC35E2A, SLC35G6, SLC3A2, SLC4A5, SLC4A7, SLC71A1, SLC7A1, SLMAP, SLX9, SMARCA4, SMARCA5, SNAP29, SP2, SPAG5, SPMIP6, SPTSSA, SQSTM1, SRD5A3, SREK1, SSB, STEAP3,
STK11, STK40, STN1, STT3B, STUB1, SUCO, SUDS3, SUZ12, SYNCRIP, TAF3, TAX1BP1, TBC1D10B, TDP2, TEKT2, TEPSIN, TESK1, TGFBRAP1, TIGD1, TIMM17A, TIMM8B, TIPRL, TLCD3B, TM2D2, TM2D3, TM7SF2,
TMED10, TMED5, TMED9, TMEM127, TMEM161B, TMEM208, TMEM39B, TMEM82, TNFRSF12A, TOP1MT, TREML2, TRMT61A, TSSK3, TUBA3C, TUBB4B, UBA6, UBE2C, UBE2K, UBE2O, UBE2Q1, UBIAD1, UCHL5, UGCG, UMPS, UPF3A,
USP17L12, USP17L5, UXS1, VAC14, VCPIP1, VDAC1, VEZF1, VPS45, VPS52, VPS54, VPS8, WASHC3, WASHC5, WBP1L, WDR48, WDR62, WDR83, XRCC4, YJEFN3, YTHDF2, YWHAZ, ZBTB7A, ZC3H11A, ZC3H3, ZCCHC17,
ZFAND5, ZFP36L1, ZMIZ1, ZNF100, ZNF174, ZNF24, ZNF335, ZNF367, ZNF638, ZNF658, ZPBP2, ZSCAN20

Gene set: NCI-H28
